amyotrophic lateral sclerosis type 21
Xenopus laevis, Alliance of Genome Resources disease annotations

An amyotrophic lateral sclerosis that has material basis in mutation in the MATR3 gene on chromosome 5.

Identifier: DOID:0060212
Synonyms: ALS21; AMYOTROPHIC LATERAL SCLEROSIS 21; amyotropic lateral sclerosis 21; distal myopathy 2; distal myopathy with vocal cord and pharyngeal signs; Distal Myopathy with Vocal Cord Weakness
Parent terms: is a distal myopathy; is a amyotrophic lateral sclerosis; is a laryngeal disease; is a Pharyngeal Diseases
Evidence codes: IEA electronic annotation

Associated genes (2):
- matr3.L (matrin 3 L homeolog): implicated via orthology, IEA based on MATR3 (Hsa)
- matr3.S (matrin 3 S homeolog): implicated via orthology, IEA based on MATR3 (Hsa)
